Organism: Homo sapiens
Source: Harmonizome dataset HMDB Metabolites of Enzymes
Set type: metabolite
Association: protein-metabolite associations by manual literature curation
Measurement: association by literature curation

Genes (34):
- APOA1 (apolipoprotein A1)
- APOA4 (apolipoprotein A4)
- APOA5 (apolipoprotein A5)
- APOB (apolipoprotein B)
- APOC3 (apolipoprotein C3)
- APOE (apolipoprotein E)
- CD36 (CD36 molecule (CD36 blood group))
- CEL (carboxyl ester lipase)
- CES1 (carboxylesterase 1)
- CETP (cholesteryl ester transfer protein)
- CPT1A (carnitine palmitoyltransferase 1A)
- CPT1B (carnitine palmitoyltransferase 1B)
- CPT2 (carnitine palmitoyltransferase 2)
- DGAT1 (diacylglycerol O-acyltransferase 1)
- DGAT2 (diacylglycerol O-acyltransferase 2)
- LIPA (lipase A, lysosomal acid type)
- LIPC (lipase C, hepatic type)
- LIPE (lipase E, hormone sensitive type)
- LIPF (lipase F, gastric type)
- LIPG (lipase G, endothelial type)
- LPL (lipoprotein lipase)
- MGLL (monoglyceride lipase)
- MOGAT1 (monoacylglycerol O-acyltransferase 1)
- MOGAT2 (monoacylglycerol O-acyltransferase 2)
- MOGAT3 (monoacylglycerol O-acyltransferase 3)
- MTTP (microsomal triglyceride transfer protein)
- P4HB (prolyl 4-hydroxylase subunit beta)
- PLB1 (phospholipase B1)
- PNLIP (pancreatic lipase)
- PNLIPRP1 (pancreatic lipase related protein 1)
- PNLIPRP2 (pancreatic lipase related protein 2 (gene/pseudogene))
- PNPLA3 (patatin like domain 3, 1-acylglycerol-3-phosphate O-acyltransferase)
- PNPLA4 (patatin like domain 4, phospholipase and triacylglycerol lipase)
- SLC27A1 (solute carrier family 27 member 1)

Set: TG(22:2(13Z,16Z)/20:2n6/20:5(5Z,8Z,11Z,14Z,17Z))
Link: http://www.hmdb.ca/metabolites/HMDB54517
